# OSBPL6

Organism: Homo sapiens
Source: miEAA, miRTarBase mature

microRNAs (7):
hsa-miR-33a-5p, hsa-miR-215-5p, hsa-miR-4477b, hsa-miR-651-3p, hsa-miR-27b-3p, hsa-miR-192-5p, hsa-miR-7856-5p
